Organism: Xenopus tropicalis
Source: Gene Ontology annotations
Aspect: cellular component
Evidence codes: IBA biological aspect of ancestor; ISS sequence or structural similarity

Genes annotated directly (2):
- jam2 (junctional adhesion molecule 2): is active in, IBA
- marveld2 (MARVEL domain containing 2): located in, ISS

Further genes annotated to more specific terms (81):
pof1b, wwtr1, pals1, cldn17, tjp3, ocel1.2, vsig8, cldn16, arhgef2, nphp1, patj, amotl2, cldn5, mpp7, cldn2, cldn8.4, cldn6.2, cldn34, igsf5, arhgap17, cldn23, LOC100492957, cldn8, traf4, frmd4a,
magi3, cldn17.3, pard3b, aga, lin7c, ccdc85c, cgn, f11r, ocln, cldn18, clmp, tjp2, tbcd, cldn6, cldn4, pard6g, cdh5, cldn12, cldn24, frmd4b, jam3, cldn15, ocel1, pard3, cldn15.2,
cldn19, amotl1, tgfbr1, lin7b, cldn1, LOC100496232, popdc1, mpdz, vasp, amot, cldn8.3, cldn22, cldn7, actn1, pard6b, lsr, cldn14, yap1, cldn10l, lin7a, cxadr, cldn11, shroom2, cldn8.2, cgnl1,
magi1, cldn3, LOC101731682, vapa, tjp1, cldn10

GO term: tight junction
A cell-cell junction that seals cells together in an epithelium in a way that prevents even small molecules from leaking from one side of the sheet to the other.
Identifier: GO:0070160
Synonyms: occluding cell junction; occluding junction
Parent terms: is a cell-cell junction
Child terms with annotated genes: bicellular tight junction (83); tricellular tight junction (1)
